Organism: Rattus norvegicus
Source: Rat Genome Database Pathway Ontology annotations
Evidence codes: ISO sequence orthology

Genes annotated directly (1):
- Ace (angiotensin I converting enzyme): ISO from SMPDB

Pathway: cilazapril pharmacokinetics pathway
The pathway of processing - absorption, distribution, metabolism or elimination - of cilazapril, an ACE inhibitor. Genetic variations can result in changes in the availability of the drug.
Identifier: PW:0001729
Parent terms: is a ACE inhibitor pharmacokinetics pathway; is a cilazapril drug pathway
